Transcription factor: WRKY15 (AT2G23320) (part 1 of 6)
Species: Arabidopsis thaliana
Database: AGRIS AtRegNet

DAP-seq targets, PMID 27203113 (14689):
3BETAHSD/D1, 3BETAHSD/D2, 4CL1, 4CL3, 4CL5, 4CL8, 5-FCL, 5PTase12, 5PTASE13, 5PTase14, A/N-InvB, A/N-InvC, A/N-InvD, A/N-InvF, AAC1, AAC2, AACT1, AAE13, AAE14, AAE15, AAE16, AAE18, AAE2, AAE3, AAE5,
AAE7, AAO2, AAO3, AAP1, AAP3, AAP4, AAP5, AAP6, AAP8, AAS, AAT, AAT1, ABA1, ABA2, ABA4, ABAP1, ABC1, ABCA1, ABCA10, ABCA2, ABCA3, ABCA4, ABCA5, ABCA6, ABCA7,
ABCB1, ABCB11, ABCB12, ABCB15, ABCB16, ABCB17, ABCB18, ABCB19, ABCB2, ABCB20, ABCB22, ABCB23, ABCB24, ABCB26, ABCB27, ABCB4, ABCB5, ABCB6, ABCB9, ABCC1, ABCC11, ABCC12, ABCC13, ABCC14, ABCC2,
ABCC4, ABCC5, ABCC6, ABCC7, ABCD1, ABCE1, ABCE3, ABCF1, ABCF3, ABCF4, ABCG1, ABCG11, ABCG12, ABCG16, ABCG19, ABCG21, ABCG22, ABCG23, ABCG24, ABCG25, ABCG28, ABCG29, ABCG30, ABCG31, ABCG32,
ABCG33, ABCG34, ABCG35, ABCG37, ABCG4, ABCG40, ABCG41, ABCG42, ABCG43, ABCG5, ABCG7, ABCG8, ABCI12, ABCI15, ABCI17, ABCI19, ABF2, ABF4, ABH1, ABI1, ABI2, ABI3, ABI4, ABI5, ABIL1,
ABIL2, ABIL3, ABO6, ABR1, ABS2, ACA.l, ACA1, ACA10, ACA11, ACA2, ACA4, ACA7, ACA8, ACA9, ACAT2, ACBP2, ACBP3, ACBP4, ACBP5, ACC1, ACD1-LIKE, ACD5, ACD6, ACDO1, ACHT2,
ACHT5, ACI1, ACL, ACLA-1, ACLA-2, ACLA-3, ACLB-2, ACO2, ACO3, ACOS5, ACR10, ACR11, ACR3, ACR6, ACS, ACS1, ACS10, ACS11, ACS12, ACS2, ACS3, ACS5, ACS6, ACS7, ACS8,
ACS9, ACT11, ACT3, ACT8, ACX1, ACX3, ACX4, ACX5, ACYB-2, ADAP, ADC1, ADF1, ADF11, ADF2, ADF3, ADF4, ADF5, ADF8, ADF9, ADK, ADK1, ADL6, ADNT1, ADR1, ADR1-L1,
ADS2, ADS4, ADSS, ADT1, ADT4, AER, AFB2, AFB3, AFB5, AFH1, AFH14, AFO, AFP3, AG, AGAL1, AGB1, AGC1.5, AGC1.7, AGC2-1, AGD1, AGD13, AGD2, AGD4, AGD6, AGD8,
AGD9, AGF1, AGF2, AGK2, AGL103, AGL104, AGL105, AGL12, AGL13, AGL15, AGL16, AGL17, AGL20, AGL23, AGL24, AGL26, AGL31, AGL33, AGL38, AGL41, AGL42, AGL44, AGL48, AGL55, AGL57,
AGL6, AGL66, AGL67, AGL79, AGL81, AGL91, AGL94, AGL95, AGL97, AGL98, AGO1, AGO10, AGO3, AGO4, AGO5, AGO6, AGO7, AGO9, AGP10, AGP11, AGP15, AGP16, AGP18, AGP2, AGP20,
AGP22, AGP26, AGP27, AGP30, AGP31, AGP4, AGP5, AGP6, AGT, AGT3, AHA10, AHBP-1B, AHG2, AHL18, AHL19, AHL20, AHP1, AHP2, AHP4, AHP5, AIG2L, AIL6, AIM1, AIR1, AIR12,
AIR3, AIR9, AIRP2, AK-HSDH I, AK-HSDH II, AK-LYS1, AK3, AKINBETA1, AKN2, AKR4C11, AKRP, AL3, AL4, ALA1, ALA2, ALA3, ALAAT2, ALATS, ALB1, ALB3, ALD1, ALDH10A9, ALDH22A1, ALDH2C4, ALDH3F1,
ALDH6B2, ALDH7B4, ALF4, ALF5, ALG10, ALG12, ALG3, ALMT1, ALMT12, ALMT6, ALP, ALPHA DOX2, alpha-ADR, ALPHA-VPE, ALY1, ALY2, AME3, AMP1, AMSH1, AMSH2, AMSH3, AMT1;1, AMT1;2, AMT1;3, AMT1;4,
AMT2, AMY1, AMY2, AMY3, AN, ANAC026, ANAC087, ANK1, ANL2, ANNAT1, ANNAT3, ANNAT4, ANT, ANX2, AO1, AOAT2, AOC3, AOP1, AOP2, AOP3, AOS, AOX1A, AP1, AP2, AP3,
AP4.3A, APA1, APC1, APC10, APC2, APC3, APC7, APD1, APE1, APEM9, APG12B, APG9, APK, APK2A, APK2B, APL, APM1, APPB1, APPR6, APR1, APR2, APR3, APRL4, APRL5, APRL6,
APRR2, APRR4, APRR6, APRR8, APS4, APT3, APT4, APTX, APX3, APX6, APY1, APY2, AQI, ARA12, ARA4, ARABIDILLO-1, ARAC1, ARAC5, ARAD1, ARAD2, ARC3, ARC5, ARCK1, AREB3, ARF1,
ARF10, ARF11, ARF13, ARF15, ARF16, ARF17, ARF19, ARF1A1C, ARF2, ARF20, ARF3, ARF6, ARF9, ARFA1D, ARFB1A, ARFB1C, ARG1, ARGAH1, ARGOS, ARI12, ARI13, ARI16, ARI5, ARI8, ARI9,
ARIA, ARK2, ARK3, ARL1, ARL2, ARLA1C, ARO3, ARO4, ARP4, ARR11, ARR3, ARR4, ARR6, ARR9, ARSK1, ARV1, AS2, ASA1, ASB1, ASD1, ASE1, ASE3, ASG3, ASG5, ASG7,
ASG8, ASHH3, ASHH4, ASL1, ASL5, ASML2, ASN3, ASP1, ASP2, ASP4, ASPG1, ASPGA1, AST56, ASY2, ASY3, AT-HF, AT-HSFB2B, AT14A, At17.1, AT1G01100, AT1G01115, AT1G01130, AT1G01150, AT1G01180, AT1G01225,
AT1G01260, AT1G01300, AT1G01350, AT1G01355, AT1G01390, AT1G01440, AT1G01453, AT1G01471, AT1G01490, AT1G01540, AT1G01570, AT1G01640, AT1G01660, AT1G01670, AT1G01710, AT1G01725, AT1G01800, AT1G01810, AT1G01920, AT1G01980, AT1G01990, AT1G02020, AT1G02030, AT1G02040, AT1G02070,
AT1G02080, AT1G02150, AT1G02160, AT1G02260, AT1G02270, AT1G02360, AT1G02380, AT1G02391, AT1G02410, AT1G02420, AT1G02460, AT1G02470, AT1G02490, AT1G02540, AT1G02550, AT1G02575, AT1G02590, AT1G02610, AT1G02650, AT1G02660, AT1G02670, AT1G02740, AT1G02750, AT1G02760, AT1G02810,
AT1G02830, AT1G02890, AT1G02990, AT1G03010, AT1G03030, AT1G03040, AT1G03050, AT1G03070, AT1G03100, AT1G03106, AT1G03210, AT1G03260, AT1G03280, AT1G03290, AT1G03370, AT1G03390, AT1G03440, AT1G03457, AT1G03520, AT1G03590, AT1G03610, AT1G03620, AT1G03650, AT1G03660, AT1G03670,
AT1G03730, AT1G03740, AT1G03760, AT1G03820, AT1G03830, AT1G03890, AT1G04000, AT1G04030, AT1G04140, AT1G04150, AT1G04171, AT1G04230, AT1G04330, AT1G04360, AT1G04390, AT1G04420, AT1G04425, AT1G04430, AT1G04445, AT1G04470, AT1G04480, AT1G04490, AT1G04501, AT1G04540, AT1G04555,
AT1G04645, AT1G04680, AT1G04684, AT1G04778, AT1G04790, AT1G04800, AT1G04830, AT1G04840, AT1G04850, AT1G04880, AT1G04900, AT1G04970, AT1G04990, AT1G05020, AT1G05060, AT1G05085, AT1G05120, AT1G05136, AT1G05140, AT1G05150, AT1G05170, AT1G05220, AT1G05250, AT1G05290, AT1G05291,
AT1G05320, AT1G05340, AT1G05370, AT1G05380, AT1G05400, AT1G05440, AT1G05450, AT1G05510, AT1G05540, AT1G05550, AT1G05575, AT1G05577, AT1G05615, AT1G05650, AT1G05660, AT1G05670, AT1G05675, AT1G05700, AT1G05710, AT1G05785, AT1G05790, AT1G05840, AT1G05894, AT1G05920, AT1G05925,
AT1G05950, AT1G05960, AT1G05990, AT1G06000, AT1G06002, AT1G06030, AT1G06070, AT1G06090, AT1G06100, AT1G06120, AT1G06135, AT1G06137, AT1G06149, AT1G06170, AT1G06260, AT1G06320, AT1G06330, AT1G06480, AT1G06540, AT1G06550, AT1G06560, AT1G06620, AT1G06640, AT1G06690, AT1G06700,
AT1G06710, AT1G06730, AT1G06790, AT1G06840, AT1G06890, AT1G06900, AT1G06923, AT1G06930, AT1G07025, AT1G07030, AT1G07080, AT1G07160, AT1G07170, AT1G07175, AT1G07190, AT1G07200, AT1G07270, AT1G07280, AT1G07310, AT1G07330, AT1G07380, AT1G07400, AT1G07440, AT1G07470, AT1G07473,
AT1G07476, AT1G07480, AT1G07485, AT1G07520, AT1G07560, AT1G07580, AT1G07650, AT1G07700, AT1G07728, AT1G07740, AT1G07750, AT1G07800, AT1G07830, AT1G07840, AT1G07990, AT1G08005, AT1G08050, AT1G08125, AT1G08165, AT1G08210, AT1G08270, AT1G08310, AT1G08315, AT1G08340, AT1G08350,
AT1G08390, AT1G08410, AT1G08440, AT1G08592, AT1G08710, AT1G08750, AT1G08760, AT1G08800, AT1G08845, AT1G08870, AT1G08910, AT1G09026, AT1G09040, AT1G09060, AT1G09110, AT1G09157, AT1G09160, AT1G09176, AT1G09195, AT1G09220, AT1G09245, AT1G09250, AT1G09260, AT1G09290, AT1G09360,
AT1G09370, AT1G09390, AT1G09400, AT1G09421, AT1G09490, AT1G09510, AT1G09520, AT1G09600, AT1G09620, AT1G09625, AT1G09645, AT1G09665, AT1G09730, AT1G09740, AT1G09750, AT1G09800, AT1G09880, AT1G09890, AT1G09920, AT1G09980, AT1G09995, AT1G10000, AT1G10040, AT1G10050, AT1G10090,
AT1G10120, AT1G10140, AT1G10160, AT1G10180, AT1G10220, AT1G10300, AT1G10310, AT1G10330, AT1G10340, AT1G10350, AT1G10385, AT1G10390, AT1G10400, AT1G10417, AT1G10440, AT1G10455, AT1G10490, AT1G10530, AT1G10580, AT1G10585, AT1G10650, AT1G10652, AT1G10660, AT1G10705, AT1G10720,
AT1G10745, AT1G10750, AT1G10770, AT1G10820, AT1G10865, AT1G10890, AT1G10900, AT1G10990, AT1G11010, AT1G11030, AT1G11050, AT1G11060, AT1G11100, AT1G11112, AT1G11125, AT1G11145, AT1G11160, AT1G11170, AT1G11185, AT1G11210, AT1G11220, AT1G11230, AT1G11240, AT1G11280, AT1G11300,
AT1G11320, AT1G11330, AT1G11340, AT1G11360, AT1G11362, AT1G11370, AT1G11440, AT1G11470, AT1G11490, AT1G11500, AT1G11540, AT1G11572, AT1G11592, AT1G11608, AT1G11620, AT1G11660, AT1G11670, AT1G11730, AT1G11740, AT1G11850, AT1G11905, AT1G11920, AT1G11925, AT1G11930, AT1G12000,
AT1G12010, AT1G12015, AT1G12030, AT1G12064, AT1G12070, AT1G12150, AT1G12160, AT1G12180, AT1G12190, AT1G12230, AT1G12244, AT1G12250, AT1G12380, AT1G12411, AT1G12423, AT1G12440, AT1G12451, AT1G12460, AT1G12500, AT1G12590, AT1G12620, AT1G12630, AT1G12665, AT1G12669, AT1G12670,
AT1G12760, AT1G12800, AT1G12870, AT1G12890, AT1G12930, AT1G12938, AT1G12990, AT1G13000, AT1G13050, AT1G13130, AT1G13230, AT1G13310, AT1G13350, AT1G13360, AT1G13370, AT1G13380, AT1G13470, AT1G13485, AT1G13490, AT1G13510, AT1G13520, AT1G13530, AT1G13540, AT1G13550, AT1G13570,
AT1G13605, AT1G13607, AT1G13609, AT1G13635, AT1G13670, AT1G13680, AT1G13750, AT1G13780, AT1G13820, AT1G13830, AT1G13940, AT1G13990, AT1G14010, AT1G14170, AT1G14180, AT1G14205, AT1G14225, AT1G14240, AT1G14260, AT1G14330, AT1G14340, AT1G14390, AT1G14430, AT1G14455, AT1G14460,
AT1G14518, AT1G14549, AT1G14570, AT1G14580, AT1G14600, AT1G14640, AT1G14650, AT1G14688, AT1G14710, AT1G14730, AT1G14780, AT1G14820, AT1G14930, AT1G14940, AT1G14960, AT1G14970, AT1G15015, AT1G15030, AT1G15045, AT1G15060, AT1G15090, AT1G15125, AT1G15175, AT1G15190, AT1G15200,
AT1G15250, AT1G15280, AT1G15290, AT1G15350, AT1G15370, AT1G15400, AT1G15405, AT1G15430, AT1G15450, AT1G15470, AT1G15480, AT1G15490, AT1G15530, AT1G15540, AT1G15610, AT1G15620, AT1G15630, AT1G15640, AT1G15670, AT1G15730, AT1G15740, AT1G15757, AT1G15760, AT1G15772, AT1G15790,
AT1G15800, AT1G15810, AT1G15830, AT1G15840, AT1G15850, AT1G15860, AT1G15870, AT1G15885, AT1G15890, AT1G15930, AT1G15970, AT1G16000, AT1G16040, AT1G16170, AT1G16210, AT1G16225, AT1G16230, AT1G16250, AT1G16260, AT1G16320, AT1G16360, AT1G16450, AT1G16480, AT1G16510, AT1G16600,
AT1G16620, AT1G16640, AT1G16660, AT1G16670, AT1G16700, AT1G16750, AT1G16760, AT1G16790, AT1G16800, AT1G16858, AT1G16860, AT1G16916, AT1G16930, AT1G16950, AT1G17010, AT1G17090, AT1G17145, AT1G17147, AT1G17160, AT1G17230, AT1G17277, AT1G17300, AT1G17330, AT1G17340, AT1G17360,
AT1G17390, AT1G17400, AT1G17450, AT1G17490, AT1G17495, AT1G17500, AT1G17540, AT1G17600, AT1G17640, AT1G17744, AT1G17830, AT1G17860, AT1G17910, AT1G17930, AT1G17940, AT1G17960, AT1G17970, AT1G18070, AT1G18090, AT1G18120, AT1G18160, AT1G18170, AT1G18210, AT1G18230, AT1G18270,
AT1G18290, AT1G18335, AT1G18360, AT1G18382, AT1G18390, AT1G18420, AT1G18485, AT1G18490, AT1G18540, AT1G18560, AT1G18680, AT1G18700, AT1G18720, AT1G18735, AT1G18740, AT1G18773, AT1G18810, AT1G18850, AT1G18871, AT1G18900, AT1G18910, AT1G18940, AT1G18980, AT1G19000, AT1G19020,
AT1G19030, AT1G19060, AT1G19110, AT1G19140, AT1G19210, AT1G19240, AT1G19260, AT1G19310, AT1G19380, AT1G19390, AT1G19410, AT1G19430, AT1G19485, AT1G19490, AT1G19550, AT1G19715, AT1G19750, AT1G19810, AT1G19830, AT1G19835, AT1G19840, AT1G19860, AT1G19880, AT1G19900, AT1G19968,
AT1G20030, AT1G20060, AT1G20100, AT1G20132, AT1G20135, AT1G20170, AT1G20270, AT1G20300, AT1G20310, AT1G20360, AT1G20380, AT1G20405, AT1G20410, AT1G20430, AT1G20460, AT1G20480, AT1G20490, AT1G20540, AT1G20580, AT1G20600, AT1G20640, AT1G20740, AT1G20790, AT1G20795, AT1G20816,
AT1G20910, AT1G20925, AT1G20967, AT1G20970, AT1G20990, AT1G21000, AT1G21010, AT1G21020, AT1G21060, AT1G21065, AT1G21070, AT1G21150, AT1G21200, AT1G21280, AT1G21286, AT1G21290, AT1G21300, AT1G21320, AT1G21323, AT1G21326, AT1G21327, AT1G21330, AT1G21370, AT1G21380, AT1G21395,
AT1G21440, AT1G21490, AT1G21520, AT1G21528, AT1G21530, AT1G21540, AT1G21550, AT1G21580, AT1G21590, AT1G21630, AT1G21651, AT1G21670, AT1G21680, AT1G21730, AT1G21738, AT1G21770, AT1G21920, AT1G21930, AT1G21960, AT1G21990, AT1G22030, AT1G22040, AT1G22060, AT1G22080, AT1G22110,
AT1G22120, AT1G22140, AT1G22180, AT1G22190, AT1G22200, AT1G22230, AT1G22330, AT1G22403, AT1G22410, AT1G22440, AT1G22520, AT1G22540, AT1G22550, AT1G22560, AT1G22570, AT1G22580, AT1G22610, AT1G22651, AT1G22660, AT1G22720, AT1G22767, AT1G22790, AT1G22800, AT1G22810, AT1G22830,
AT1G22850, AT1G22890, AT1G22910, AT1G22930, AT1G22980, AT1G23000, AT1G23030, AT1G23037, AT1G23074, AT1G23100, AT1G23110, AT1G23120, AT1G23160, AT1G23170, AT1G23200, AT1G23201, AT1G23205, AT1G23220, AT1G23230, AT1G23330, AT1G23340, AT1G23350, AT1G23390, AT1G23410, AT1G23440,
AT1G23510, AT1G23520, AT1G23560, AT1G23590, AT1G23600, AT1G23610, AT1G23620, AT1G23640, AT1G23670, AT1G23700, AT1G23710, AT1G23720, AT1G23770, AT1G23780, AT1G23790, AT1G23830, AT1G23840, AT1G23850, AT1G23950, AT1G23970, AT1G23990, AT1G24030, AT1G24062, AT1G24068, AT1G24080,
AT1G24140, AT1G24148, AT1G24160, AT1G24200, AT1G24210, AT1G24240, AT1G24267, AT1G24290, AT1G24310, AT1G24320, AT1G24388, AT1G24405, AT1G24420, AT1G24430, AT1G24440, AT1G24485, AT1G24510, AT1G24530, AT1G24560, AT1G24570, AT1G24577, AT1G24600, AT1G24620, AT1G24650, AT1G24657,
AT1G24733, AT1G25260, AT1G25370, AT1G25390, AT1G25400, AT1G25430, AT1G25460, AT1G25500, AT1G25510, AT1G25520, AT1G25530, AT1G25570, AT1G25886, AT1G26100, AT1G26130, AT1G26160, AT1G26170, AT1G26180, AT1G26190, AT1G26200, AT1G26250, AT1G26270, AT1G26300, AT1G26330, AT1G26380,
AT1G26390, AT1G26410, AT1G26420, AT1G26470, AT1G26510, AT1G26515, AT1G26540, AT1G26550, AT1G26610, AT1G26620, AT1G26640, AT1G26660, AT1G26680, AT1G26690, AT1G26730, AT1G26773, AT1G26800, AT1G26850, AT1G26860, AT1G26900, AT1G26930, AT1G26940, AT1G26976, AT1G26990, AT1G27008,
AT1G27020, AT1G27040, AT1G27060, AT1G27090, AT1G27100, AT1G27110, AT1G27120, AT1G27170, AT1G27180, AT1G27190, AT1G27200, AT1G27210, AT1G27290, AT1G27330, AT1G27350, AT1G27385, AT1G27410, AT1G27420, AT1G27470, AT1G27520, AT1G27595, AT1G27670, AT1G27690, AT1G27695, AT1G27750,
AT1G27752, AT1G27850, AT1G27890, AT1G27900, AT1G27921, AT1G27930, AT1G27990, AT1G28002, AT1G28007, AT1G28020, AT1G28040, AT1G28070, AT1G28090, AT1G28120, AT1G28140, AT1G28190, AT1G28240, AT1G28250, AT1G28260, AT1G28280, AT1G28281, AT1G28307, AT1G28327, AT1G28350, AT1G28375,
AT1G28390, AT1G28400, AT1G28447, AT1G28500, AT1G28510, AT1G28580, AT1G28600, AT1G28620, AT1G28640, AT1G28680, AT1G28685, AT1G28695, AT1G28700, AT1G28720, AT1G28740, AT1G28750, AT1G28790, AT1G28815, AT1G28830, AT1G28840, AT1G28850, AT1G28870, AT1G28880, AT1G28890, AT1G28910,
AT1G28920, AT1G28930, AT1G28970, AT1G28990, AT1G29010, AT1G29020, AT1G29025, AT1G29030, AT1G29041, AT1G29060, AT1G29120, AT1G29160, AT1G29179, AT1G29180, AT1G29250, AT1G29270, AT1G29290, AT1G29320, AT1G29357, AT1G29370, AT1G29450, AT1G29465, AT1G29530, AT1G29560, AT1G29600,
AT1G29620, AT1G29650, AT1G29660, AT1G29670, AT1G29710, AT1G29730, AT1G29740, AT1G29760, AT1G29830, AT1G29840, AT1G29850, AT1G29870, AT1G29980, AT1G30016, AT1G30020, AT1G30050, AT1G30060, AT1G30080, AT1G30090, AT1G30130, AT1G30160, AT1G30190, AT1G30240, AT1G30260, AT1G30280,
AT1G30282, AT1G30290, AT1G30310, AT1G30320, AT1G30340, AT1G30350, AT1G30475, AT1G30540, AT1G30550, AT1G30590, AT1G30640, AT1G30660, AT1G30680, AT1G30690, AT1G30700, AT1G30720, AT1G30730, AT1G30740, AT1G30750, AT1G30755, AT1G30757, AT1G30760, AT1G30780, AT1G30820, AT1G30860,
AT1G30880, AT1G30910, AT1G30920, AT1G30925, AT1G30930, AT1G30935, AT1G30945, AT1G30990, AT1G31050, AT1G31072, AT1G31080, AT1G31090, AT1G31110, AT1G31163, AT1G31175, AT1G31220, AT1G31245, AT1G31258, AT1G31270, AT1G31274, AT1G31300, AT1G31319, AT1G31335, AT1G31355, AT1G31370,
AT1G31380, AT1G31390, AT1G31400, AT1G31490, AT1G31520, AT1G31540, AT1G31550, AT1G31670, AT1G31690, AT1G31710, AT1G31720, AT1G31760, AT1G31835, AT1G31840, AT1G31850, AT1G31900, AT1G31920, AT1G31960, AT1G31983, AT1G32020, AT1G32030, AT1G32090, AT1G32110, AT1G32120, AT1G32160,
AT1G32172, AT1G32190, AT1G32250, AT1G32375, AT1G32390, AT1G32460, AT1G32530, AT1G32570, AT1G32585, AT1G32670, AT1G32680, AT1G32690, AT1G32700, AT1G32730, AT1G32763, AT1G32780, AT1G32810, AT1G32890, AT1G32910, AT1G32928, AT1G32930, AT1G32950, AT1G32970, AT1G33020, AT1G33090,
AT1G33102, AT1G33110, AT1G33160, AT1G33190, AT1G33200, AT1G33230, AT1G33250, AT1G33260, AT1G33320, AT1G33340, AT1G33370, AT1G33415, AT1G33420, AT1G33430, AT1G33440, AT1G33450, AT1G33475, AT1G33480, AT1G33550, AT1G33590, AT1G33600, AT1G33607, AT1G33610, AT1G33612, AT1G33709,
AT1G33760, AT1G33780, AT1G33785, AT1G33790, AT1G33811, AT1G33817, AT1G33835, AT1G33840, AT1G33850, AT1G33870, AT1G33880, AT1G33890, AT1G33900, AT1G33910, AT1G33930, AT1G33970, AT1G34030, AT1G34044, AT1G34046, AT1G34050, AT1G34060, AT1G34070, AT1G34095, AT1G34150, AT1G34300,
AT1G34320, AT1G34330, AT1G34360, AT1G34420, AT1G34440, AT1G34470, AT1G34490, AT1G34500, AT1G34520, AT1G34545, AT1G34570, AT1G34680, AT1G34690, AT1G34750, AT1G35115, AT1G35170, AT1G35180, AT1G35181, AT1G35200, AT1G35210, AT1G35220, AT1G35250, AT1G35290, AT1G35300, AT1G35330,
AT1G35333, AT1G35340, AT1G35350, AT1G35360, AT1G35365, AT1G35370, AT1G35430, AT1G35450, AT1G35461, AT1G35535, AT1G35537, AT1G35545, AT1G35570, AT1G35625, AT1G35660, AT1G35710, AT1G35740, AT1G35745, AT1G35770, AT1G35780, AT1G35830, AT1G35870, AT1G35900, AT1G35980, AT1G35990,
AT1G36030, AT1G36050, AT1G36060, AT1G36070, AT1G36078, AT1G36110, AT1G36130, AT1G36150, AT1G36210, AT1G36240, AT1G36280, AT1G36290, AT1G36305, AT1G36330, AT1G36350, AT1G36440, AT1G36441, AT1G36445, AT1G36480, AT1G36510, AT1G36622, AT1G36630, AT1G36640, AT1G36650, AT1G36660,
AT1G36700, AT1G36800, AT1G36925, AT1G36940, AT1G36970, AT1G36980, AT1G37012, AT1G37030, AT1G37037, AT1G37100, AT1G37110, AT1G37113, AT1G37120, AT1G37405, AT1G38065, AT1G38140, AT1G38149, AT1G38710, AT1G40089, AT1G40093, AT1G40104, AT1G41760, AT1G41770, AT1G41790, AT1G41820,
AT1G41840, AT1G41850, AT1G42350, AT1G42380, AT1G42420, AT1G42450, AT1G42460, AT1G42470, AT1G42480, AT1G42490, AT1G42515, AT1G42525, AT1G42980, AT1G43005, AT1G43150, AT1G43171, AT1G43280, AT1G43575, AT1G43580, AT1G43624, AT1G43660, AT1G43675, AT1G43690, AT1G43715, AT1G43770,
AT1G43775, AT1G43810, AT1G43835, AT1G43860, AT1G43886, AT1G43895, AT1G43897, AT1G43940, AT1G43980, AT1G44020, AT1G44050, AT1G44120, AT1G44125, AT1G44160, AT1G44382, AT1G44542, AT1G44707, AT1G44740, AT1G44760, AT1G44770, AT1G44790, AT1G44820, AT1G44830, AT1G44940, AT1G45010,
AT1G45015, AT1G45063, AT1G45120, AT1G45160, AT1G45207, AT1G45211, AT1G45229, AT1G45231, AT1G45236, AT1G45238, AT1G45242, AT1G45244, AT1G45246, AT1G45332, AT1G45688, AT1G45760, AT1G45832, AT1G46192, AT1G46552, AT1G46840, AT1G47280, AT1G47300, AT1G47370, AT1G47390, AT1G47395,
AT1G47400, AT1G47410, AT1G47480, AT1G47520, AT1G47530, AT1G47565, AT1G47570, AT1G47640, AT1G47655, AT1G47660, AT1G47705, AT1G47740, AT1G47770, AT1G47810, AT1G47813, AT1G47860, AT1G47940, AT1G47946, AT1G47950, AT1G47970, AT1G48060, AT1G48070, AT1G48080, AT1G48090, AT1G48100,
AT1G48120, AT1G48210, AT1G48220, AT1G48230, AT1G48268, AT1G48280, AT1G48290, AT1G48330, AT1G48340, AT1G48400, AT1G48405, AT1G48430, AT1G48490, AT1G48510, AT1G48625, AT1G48640, AT1G48680, AT1G48690, AT1G48700, AT1G48745, AT1G48810, AT1G48950, AT1G48953, AT1G48960, AT1G48980,
AT1G48990, AT1G49000, AT1G49030, AT1G49032, AT1G49050, AT1G49060, AT1G49100, AT1G49230, AT1G49290, AT1G49310, AT1G49350, AT1G49390, AT1G49450, AT1G49475, AT1G49490, AT1G49560, AT1G49570, AT1G49590, AT1G49730, AT1G49750, AT1G49790, AT1G49800, AT1G49830, AT1G49870, AT1G49900,
AT1G49938, AT1G50020, AT1G50100, AT1G50110, AT1G50120, AT1G50130, AT1G50180, AT1G50190, AT1G50220, AT1G50340, AT1G50380, AT1G50410, AT1G50450, AT1G50510, AT1G50575, AT1G50590, AT1G50659, AT1G50660, AT1G50730, AT1G50732, AT1G50740, AT1G50750, AT1G50770, AT1G50830, AT1G50910,
AT1G50920, AT1G50930, AT1G50950, AT1G50970, AT1G51040, AT1G51160, AT1G51175, AT1G51200, AT1G51230, AT1G51240, AT1G51270, AT1G51300, AT1G51310, AT1G51320, AT1G51350, AT1G51355, AT1G51440, AT1G51480, AT1G51530, AT1G51538, AT1G51610, AT1G51620, AT1G51645, AT1G51750, AT1G51790,
AT1G51805, AT1G51810, AT1G51823, AT1G51840, AT1G51850, AT1G51860, AT1G51870, AT1G51890, AT1G51900, AT1G51920, AT1G51970, AT1G51980, AT1G52050, AT1G52060, AT1G52070, AT1G52100, AT1G52110, AT1G52120, AT1G52130, AT1G52155, AT1G52180, AT1G52191, AT1G52200, AT1G52315, AT1G52320,
AT1G52330, AT1G52380, AT1G52440, AT1G52460, AT1G52530, AT1G52565, AT1G52590, AT1G52670, AT1G52700, AT1G52710, AT1G52720, AT1G52780, AT1G52800, AT1G52810, AT1G52825, AT1G52870, AT1G52900, AT1G52910, AT1G52930, AT1G52950, AT1G52960, AT1G52990, AT1G53040, AT1G53050, AT1G53070,
AT1G53080, AT1G53120, AT1G53163, AT1G53180, AT1G53190, AT1G53200, AT1G53260, AT1G53330, AT1G53345, AT1G53350, AT1G53360, AT1G53366, AT1G53370, AT1G53380, AT1G53420, AT1G53430, AT1G53550, AT1G53610, AT1G53620, AT1G53625, AT1G53633, AT1G53635, AT1G53640, AT1G53645, AT1G53660,
AT1G53690, AT1G53710, AT1G53780, AT1G53815, AT1G53820, AT1G54010, AT1G54035, AT1G54095, AT1G54200, AT1G54217, AT1G54240, AT1G54310, AT1G54320, AT1G54355, AT1G54385, AT1G54420, AT1G54440, AT1G54445, AT1G54450, AT1G54460, AT1G54540, AT1G54550, AT1G54600, AT1G54610, AT1G54620,
AT1G54650, AT1G54700, AT1G54750, AT1G54820, AT1G54870, AT1G54880, AT1G54890, AT1G54905, AT1G54920, AT1G54926, AT1G54955, AT1G55040, AT1G55045, AT1G55050, AT1G55100, AT1G55160, AT1G55207, AT1G55221, AT1G55230, AT1G55240, AT1G55260, AT1G55265, AT1G55270, AT1G55360, AT1G55365,
AT1G55400, AT1G55410, AT1G55430, AT1G55440, AT1G55450, AT1G55470, AT1G55535, AT1G55546, AT1G55550, AT1G55590, AT1G55615, AT1G55650, AT1G55660, AT1G55680, AT1G55690, AT1G55700, AT1G55750, AT1G55770, AT1G55830, AT1G55840, AT1G55880, AT1G55915, AT1G55928, AT1G55930, AT1G55964,
AT1G55980, AT1G56020, AT1G56050, AT1G56060, AT1G56080, AT1G56120, AT1G56130, AT1G56140, AT1G56145, AT1G56190, AT1G56210, AT1G56270, AT1G56300, AT1G56310, AT1G56380, AT1G56400, AT1G56415, AT1G56460, AT1G56470, AT1G56480, AT1G56490, AT1G56500, AT1G56540, AT1G56612, AT1G56630,
AT1G56660, AT1G56670, AT1G56680, AT1G56700, AT1G56710, AT1G56720, AT1G57580, AT1G57600, AT1G57620, AT1G57650, AT1G57670, AT1G57690, AT1G57700, AT1G57720, AT1G57775, AT1G57790, AT1G57830, AT1G57840, AT1G57850, AT1G57906, AT1G58025, AT1G58037, AT1G58040, AT1G58050, AT1G58055,
AT1G58070, AT1G58090, AT1G58130, AT1G58225, AT1G58230, AT1G58248, AT1G58265, AT1G58280, AT1G58320, AT1G58400, AT1G58410, AT1G58420, AT1G58561, AT1G58590, AT1G58602, AT1G59550, AT1G59660, AT1G59675, AT1G59710, AT1G59725, AT1G59740, AT1G59770, AT1G59833, AT1G59835, AT1G59850,
AT1G59865, AT1G59880, AT1G59910, AT1G59950, AT1G59960, AT1G60010, AT1G60060, AT1G60075, AT1G60095, AT1G60110, AT1G60120, AT1G60150, AT1G60160, AT1G60180, AT1G60320, AT1G60340, AT1G60380, AT1G60410, AT1G60420, AT1G60460, AT1G60480, AT1G60630, AT1G60730, AT1G60760, AT1G60783,
AT1G60835, AT1G60890, AT1G60900, AT1G60970, AT1G60995, AT1G61050, AT1G61100, AT1G61105, AT1G61150, AT1G61240, AT1G61260, AT1G61270, AT1G61350, AT1G61353, AT1G61360, AT1G61370, AT1G61390, AT1G61400, AT1G61420, AT1G61440, AT1G61460, AT1G61470, AT1G61475, AT1G61480, AT1G61490,
AT1G61500, AT1G61550, AT1G61590, AT1G61600, AT1G61610, AT1G61620, AT1G61660, AT1G61667, AT1G61710, AT1G61750, AT1G61770, AT1G61790, AT1G61830, AT1G61840, AT1G61850, AT1G61860, AT1G61890, AT1G61900, AT1G61910, AT1G61930, AT1G61960, AT1G61980, AT1G62010, AT1G62050, AT1G62075,
AT1G62080, AT1G62090, AT1G62095, AT1G62110, AT1G62120, AT1G62130, AT1G62250, AT1G62270, AT1G62290, AT1G62301, AT1G62305, AT1G62310, AT1G62320, AT1G62370, AT1G62410, AT1G62421, AT1G62450, AT1G62490, AT1G62550, AT1G62660, AT1G62770, AT1G62840, AT1G62870, AT1G62880, AT1G62886,
AT1G62890, AT1G62920, AT1G62950, AT1G62970, AT1G63010, AT1G63070, AT1G63080, AT1G63150, AT1G63200, AT1G63205, AT1G63206, AT1G63220, AT1G63230, AT1G63280, AT1G63290, AT1G63295, AT1G63350, AT1G63420, AT1G63470, AT1G63480, AT1G63530, AT1G63560, AT1G63570, AT1G63580, AT1G63600,
AT1G63640, AT1G63660, AT1G63720, AT1G63730, AT1G63740, AT1G63750, AT1G63770, AT1G63810, AT1G63820, AT1G63830, AT1G63835, AT1G63840, AT1G63850, AT1G63860, AT1G63950, AT1G64010, AT1G64035, AT1G64050, AT1G64140, AT1G64142, AT1G64180, AT1G64185, AT1G64190, AT1G64255, AT1G64270,
AT1G64295, AT1G64330, AT1G64380, AT1G64385, AT1G64405, AT1G64490, AT1G64500, AT1G64530, AT1G64540, AT1G64560, AT1G64583, AT1G64590, AT1G64610, AT1G64618, AT1G64625, AT1G64680, AT1G64760, AT1G64830, AT1G64850, AT1G64870, AT1G64890, AT1G64910, AT1G65000, AT1G65010, AT1G65020
